Organism: Xenopus tropicalis
Source: Gene Ontology annotations
Aspect: biological process
Evidence codes: IEA electronic annotation

Genes annotated directly (1):
- traf2 (TNF receptor associated factor 2): acts upstream of or within, IEA

GO term: TORC2 complex disassembly
The disaggregation of a TORC2 complex into its constituent components.
Identifier: GO:1905670
Synonyms: rapamycin and nutrient-insensitive TOR complex disassembly; TOR complex 2 disassembly; TORC 2 complex disassembly; TORC2 disassembly
Parent terms: is a protein-containing complex disassembly
